OAW42
Homo sapiens, Enrichr library DepMap CRISPR GeneDependency CellLines 2023

Set type: genes whose CRISPR knockout reduces the fitness of a cancer cell line
Resource: https://depmap.org/

Genes (411):
SUMO2, KNTC1, KIFBP, FSCN2, AVPR1A, WWTR1, ASCL2, HEATR5B, DHCR24, CIT, MEAF6, PSMG1, CRYGD, PEAR1, SOX17, RPS10, HEXIM1, MRPL17, DNAJB12, KLHDC8A, PTK2, H4C2, KMT2D, B3GNT4, ZFC3H1,
RIPK4, SBK1, HEATR3, LIAS, RSPH9, XPR1, SCAND1, PARD3, UBE3D, ZC3H13, EXOC2, NISCH, KATNB1, PSPC1, USP1, LEMD3, KLF16, C1QTNF4, BCAS3, SPECC1L, SDHAF2, UBE2S, P4HTM, PTK6, CSTF2,
CITED4, LIG3, CXXC1, ARHGEF5, LRRC71, ATP5IF1, HOXC9, UGP2, ARID2, ADRM1, EPOP, CYFIP1, WDR73, RAB24, SOCS3, COQ2, AKIRIN1, CAND1, TOR1AIP2, TAF13, PAX8, ESR2, MEMO1, ELOA, HAPLN2,
SREBF1, COG4, DLST, RNF168, H2AC7, ZFX, CA5A, HIF1AN, RILP, SOX30, C1QTNF5, COG6, ACAP3, DDX28, RPP25L, PCNX3, CAMSAP3, BRCA2, SBNO2, RCOR2, ECEL1, ICAM5, ZNF593, CENPF, SMARCA4,
C17orf58, FCGR1A, HSF1, STARD9, CPAMD8, MEIOC, ZC3H3, C10orf95, ACD, RBM23, TCERG1, RPSA, METTL1, APBA1, CYP27B1, SCARF1, HPCAL1, DDX17, HNRNPA1, MIB2, PLEC, DPY19L2, ADCK2, EML5, RNF123,
HSD3B1, KIF18B, STK40, SMG1, ITGAV, SACK1D, ZNF217, RER1, INTS4, EEFSEC, RPL35A, GNL1, EMC1, LCE1F, TACC3, PAN2, MAPK15, RPL23A, FBXL6, BZW1, PRR7, GPI, DICER1, RPL7L1, ATXN2,
RFK, ANTKMT, SMARCD1, PDZD4, CDC25A, MBTD1, IDH3A, POGZ, SCYL1, CAD, NFATC2IP, MITF, WDR70, ZBTB39, ZEB2, ALG10B, KRT31, FUT4, PTGER3, MYG1, IMPDH2, CLCC1, C2orf68, HNRNPR, KRTAP5-1,
BICDL2, ZDHHC18, CHRNG, BHLHE22, SPRR1B, BOK, SNRPD3, MRE11, TADA2A, RPL6, MYRF, KCNJ9, MATN1, RSAD1, SGPP1, PIAS1, UXS1, EEF1AKMT3, AMFR, LGALS9, FAAP24, GLRX3, LCE2C, BTAF1, EIF3K,
THBS3, REST, NPM1, PGAP6, ADAMTSL5, PSTK, ASIC1, RICTOR, IL17D, RHOA, SLC25A10, TPGS1, SLC38A2, TAFAZZIN, SLC4A7, RND1, SSBP1, INHBE, TRIM8, CACNG6, NXT1, NUP35, HOXC13, HOXB5, GGNBP2,
MYO1G, RCOR1, DEF8, CTDNEP1, SREBF2, CHTF8, WAPL, SIK2, CARM1, GPR155, DUSP22, BIRC6, NGFR, RPUSD4, YWHAZ, RPIA, TSC22D2, MRPS2, PCCB, CIAO2A, NUDT16L1, PPA2, NAGLU, IREB2, RPL15,
SLC25A41, MRPL14, BCS1L, TRIM9, CEPT1, UNC50, PRUNE1, UFL1, CHIC2, FAF2, ARF1, UBA6, MYB, TRIM72, NYX, TSPAN31, TBC1D10B, PIGM, TSGA10, FAAP20, ZFP36L2, PDCD6IP, METTL17, RPL21, PBX2,
IPPK, SDHAF1, NEDD9, EFNA3, RHBDF1, KRTAP9-6, MBTPS2, RRAGA, VPS4A, LACTB, HNRNPA0, GBX2, FRS2, TFAP4, SETDB1, COXFA4, PTBP1, HOXD13, PPM1D, MYO1H, GET4, ZSWIM4, PNKP, DDN, FAM50A,
ATP23, GRN, MKI67, IGLON5, PTP4A1, UBE4B, ATP5ME, CYB5B, PRRC2A, RRN3, SIX1, H2AC8, MTMR4, RHOF, HOXC10, CADM4, VWA8, ATP5MG, RCN3, ACAD9, UBE2O, WDR36, AGAP2, IGDCC3, WNK4,
H3C4, NTN1, PFAS, CLK2, FBLIM1, EEF1A1, RPS2, PPCS, SCRT1, HCFC1R1, LMTK1, STK3, ACACA, COASY, C18ORF21, RPL36A, SAP130, VWA5B2, MTHFD1, SCAF11, FERMT2, GRAP, H3-3B, SEPHS2, HCRT,
EMC4, CNTN1, KRTAP10-9, ADSS2, RPE65, IGF2BP2, RPL13A, TBX1, KCND3, ZRANB2, UBAP2L, FLT4, FAAP100, HOXA9, LAMA5, SCNM1, STAG1, PLB1, CLTCL1, ENDOG, EGLN1, H4C7, PCDHB2, TUBB4B, RANBP9,
INTS10, ATP10A, MDM2, NAMPT, PRDM10, FANCM, EHMT2, INPP5B, SINHCAF, H1-2, CHD8, PCED1B, KRT8, MED25, CTXN1, INTS14, DDX1, EPM2AIP1, SMG8, NFE2L3, SCAF1, H4C4, PKN2, RANBP3, KLF5,
NAF1, SORL1, LANCL3, PIK3CA, SLC39A10, DHRS12, PPP1R3E, HEATR6, ISLR2, ATP13A1, ARPC2
